# MAFK (MAF bZIP transcription factor K)

Organism: Homo sapiens
Source: TransmiR v3, ChIP-seq

Level 1: binding at a predicted promoter (249):
hsa-mir-8075, hsa-mir-3605, hsa-mir-4731, hsa-mir-4768, hsa-mir-133a-1, hsa-mir-6784, hsa-mir-3128, hsa-mir-645, hsa-mir-5690, hsa-mir-139, hsa-mir-6724-1, hsa-mir-649, hsa-mir-3667, hsa-mir-4271, hsa-mir-10526, hsa-let-7c, hsa-mir-185, hsa-mir-1263, hsa-mir-3133, hsa-mir-3680-2, hsa-mir-548at, hsa-mir-9986, hsa-mir-12124, hsa-mir-4664, hsa-mir-1825,
hsa-mir-504, hsa-mir-6746, hsa-mir-4511, hsa-mir-28, hsa-mir-7151, hsa-mir-7854, hsa-mir-5188, hsa-mir-612, hsa-mir-554, hsa-mir-4796, hsa-mir-3200, hsa-mir-7157, hsa-mir-146a, hsa-mir-7976, hsa-mir-4307, hsa-mir-4632, hsa-mir-4795, hsa-mir-4758, hsa-mir-5585, hsa-mir-4764, hsa-mir-6504, hsa-mir-3648-1, hsa-mir-6074, hsa-mir-30e, hsa-mir-3130-1,
hsa-mir-6847, hsa-mir-6721, hsa-mir-4434, hsa-mir-4486, hsa-mir-1302-5, hsa-mir-3129, hsa-mir-548u, hsa-mir-6724-3, hsa-mir-1303, hsa-mir-3606, hsa-mir-675, hsa-mir-4452, hsa-mir-3622b, hsa-mir-5702, hsa-mir-7161, hsa-mir-4720, hsa-mir-6513, hsa-mir-3169, hsa-mir-4804, hsa-mir-1302-11, hsa-mir-548q, hsa-mir-1-2, hsa-mir-4787, hsa-mir-10395, hsa-mir-125b-2,
hsa-mir-1257, hsa-mir-4480, hsa-mir-8065, hsa-mir-12113, hsa-mir-6510, hsa-mir-520d, hsa-mir-6833, hsa-mir-1468, hsa-mir-4293, hsa-mir-7515, hsa-mir-6131, hsa-mir-4650-1, hsa-mir-3059, hsa-mir-1302-3, hsa-mir-3648-2, hsa-mir-4510, hsa-mir-4315-1, hsa-mir-4669, hsa-mir-663b, hsa-mir-6128, hsa-mir-3160-1, hsa-mir-3127, hsa-mir-6771, hsa-mir-4672, hsa-mir-4779,
hsa-mir-124-2, hsa-mir-3164, hsa-mir-1245a, hsa-mir-8088, hsa-mir-374b, hsa-mir-580, hsa-mir-141, hsa-mir-6815, hsa-mir-6762, hsa-mir-135b, hsa-mir-2117, hsa-mir-6859-2, hsa-mir-5010, hsa-mir-6724-2, hsa-mir-582, hsa-mir-5186, hsa-mir-12136, hsa-mir-421, hsa-mir-662, hsa-mir-10396b, hsa-mir-4696, hsa-mir-548ae-1, hsa-mir-34a, hsa-mir-6818, hsa-mir-4771-1,
hsa-mir-517b, hsa-mir-5004, hsa-mir-186, hsa-mir-4697, hsa-mir-1179, hsa-mir-568, hsa-mir-10396a, hsa-mir-4726, hsa-mir-9902-2, hsa-mir-4693, hsa-mir-3675, hsa-mir-378a, hsa-mir-4261, hsa-mir-6715b, hsa-mir-548s, hsa-mir-4496, hsa-mir-3686, hsa-mir-1243, hsa-mir-4268, hsa-mir-3939, hsa-mir-5787, hsa-mir-609, hsa-mir-4638, hsa-mir-6843, hsa-mir-4709,
hsa-mir-3679, hsa-mir-2276, hsa-mir-548o, hsa-mir-6825, hsa-mir-12128, hsa-mir-8073, hsa-mir-6506, hsa-mir-6728, hsa-mir-8087, hsa-mir-21, hsa-mir-2110, hsa-mir-3680-1, hsa-mir-374a, hsa-mir-3140, hsa-mir-548aq, hsa-mir-6780a, hsa-mir-1908, hsa-mir-5087, hsa-mir-651, hsa-mir-125b-1, hsa-mir-484, hsa-mir-5695, hsa-mir-4734, hsa-mir-4744, hsa-mir-4531,
hsa-mir-4765, hsa-mir-4736, hsa-mir-101-2, hsa-mir-4495, hsa-mir-5003, hsa-mir-486-1, hsa-mir-5700, hsa-mir-3142, hsa-mir-99a, hsa-mir-10401, hsa-mir-873, hsa-mir-6779, hsa-mir-200c, hsa-mir-3924, hsa-mir-6084, hsa-mir-4710, hsa-mir-30c-1, hsa-mir-4484, hsa-mir-142, hsa-mir-32, hsa-mir-545, hsa-mir-4521, hsa-mir-7-2, hsa-mir-10a, hsa-mir-552,
hsa-mir-4715, hsa-mir-6503, hsa-mir-138-1, hsa-mir-548m, hsa-mir-6788, hsa-mir-1285-1, hsa-mir-7846, hsa-mir-6868, hsa-mir-3622a, hsa-mir-3662, hsa-mir-6124, hsa-mir-151a, hsa-mir-12118, hsa-mir-449c, hsa-mir-4329, hsa-mir-3119-1, hsa-mir-9898, hsa-mir-876, hsa-mir-4683, hsa-mir-4737, hsa-mir-449a, hsa-mir-6724-4, hsa-mir-3917, hsa-mir-548ac, hsa-mir-4782,
hsa-mir-1913, hsa-mir-6883, hsa-mir-639, hsa-mir-4318, hsa-mir-3910-1, hsa-mir-3926-2, hsa-mir-135a-1, hsa-mir-486-2, hsa-mir-521-2, hsa-mir-211, hsa-mir-6787, hsa-mir-3165, hsa-mir-6738, hsa-mir-3927, hsa-mir-635, hsa-mir-4716, hsa-mir-449b, hsa-mir-583, hsa-mir-7850, hsa-mir-8074, hsa-mir-8082, hsa-mir-7851, hsa-mir-6809, hsa-mir-4433b

Level 2: binding at a promoter supported by high-throughput data (31):
hsa-let-7a-2 hsa-mir-100 hsa-mir-140 hsa-mir-148a hsa-mir-22 hsa-mir-4435-1 hsa-mir-4435-2 hsa-mir-4458 hsa-mir-4461 hsa-mir-4485 hsa-mir-4506 hsa-mir-4641 hsa-mir-4642 hsa-mir-4655 hsa-mir-4657 hsa-mir-4677 hsa-mir-4727 hsa-mir-4750 hsa-mir-548v hsa-mir-553 hsa-mir-5692b hsa-mir-593 hsa-mir-6133 hsa-mir-636 hsa-mir-6516
hsa-mir-6735 hsa-mir-6766 hsa-mir-6769b hsa-mir-6875 hsa-mir-760 hsa-mir-761
